mevalonate kinase activity
Candidozyma auris, Gene Ontology annotations

Catalysis of the reaction: (R)-mevalonate + ATP = (R)-5-phosphomevalonate + ADP + 2 H+.

Identifier: GO:0004496
Parent terms: is a kinase activity; is a phosphotransferase activity, alcohol group as acceptor
Aspect: molecular function
Evidence codes: IEA electronic annotation

Genes annotated directly (1):
- CJI97_005606: enables, IEA
